Organism: Homo sapiens
Source: Harmonizome dataset HMDB Metabolites of Enzymes
Set type: metabolite
Association: protein-metabolite associations by manual literature curation
Measurement: association by literature curation

Genes (120):
PLCB3 PGS1 AWAT2 PRKCA RACGAP1 VAV2 CHN1 PITPNM1 LIPF RASGRP1 STAC DGKQ DGKA PNLIPRP1 MYO9B ARHGEF28 AKAP13 CEL CHPT1 PNLIP PRKCZ UNC13A DGAT2L6 PNPLA3 DGKE
PRKD1 GMIP DGKG DGKK SGMS2 PRKD3 PNPLA2 CIT DGKZ PRKCQ DGAT2 ROCK2 PLCG1 PRKD2 RASSF1 TRPC7 AGK PLCB1 CDC42BPG PRKCD GAL3ST1 PNLIPRP2 KSR1 VAV1 BRAF
PRKCG DAGLB PLPP1 PNLIPRP3 RAF1 AWAT1 SNTG1 PLPP3 MYO9A PRKCH CDS1 RASGRP3 RAPGEF2 ARHGAP45 MOGAT2 PLCB4 STAC2 PLCD3 DGKI PLCD4 ROCK1 RASGRP2 SGMS1 PLEKHM3 LIPC
TNS2 LPL PLCB2 PDZD8 PLEKHM1 UNC13B PCYT1A VAV3 PNPLA4 PLCZ1 PRKCI PLPP2 PRKCB CDC42BPA PLEKHM1P1 ARHGEF2 DAGLA DGKB PRKCE TRPC6 ARHGAP29 LIPE KSR2 CDS2 DEF8
CHN2 PLCH2 DGAT1 DGKH PLCG2 TRPC3 CDIPT LIPG PLCE1 PLCD1 MOGAT3 RASSF5 PLCH1 RASGRP4 ARAF UNC13C STAC3 CDC42BPB DGKD MOGAT1

Set: DG(20:5(5Z,8Z,11Z,14Z,17Z)/22:6(4Z,7Z,10Z,13Z,16Z,19Z)/0:0)
Link: http://www.hmdb.ca/metabolites/HMDB07585
